Organism: Homo sapiens
Source: miEAA, miRBase Seed family mature

microRNAs (1):
hsa-miR-885-3p

microRNA set: GGCAGCG
